ITGAL (Homo sapiens): relations recorded in curated interaction databases

ITGAL interacts with CD177 (IntAct) [PMID 21193407]; CD82 (BioGRID) [PMID 10602019]; DDX39A (BioGRID) [PMID 32393512]; EP300 (BioGRID) [PMID 33742100]; ESM1 (BioGRID) [PMID 11544294]; F11R (HPRD) [PMID 11812992]; HNF4A (BIND) [PMID 14988562]; HNRNPU (IntAct/BioGRID) [PMID 30021884]; HRAS (IntAct) [PMID 12845325]; ICAM1 (BIND/IntAct/DIP/BioGRID) [PMID 11279101, 11786177, 12526797, 16595626, 22956999, 29997244]; ICAM3 (BIND/IntAct/HPRD) [PMID 11353828, 15728350]; ICAM5 (IntAct/HPRD) [PMID 8995416, 18691975]; ITGB2 (BioGRID) [PMID 9442085]; MYC (IntAct) [PMID 21150319]; PTPRC (BIND/IntAct/BioGRID/HPRD) [PMID 15946252]; RANBP9 (IntAct/HPRD) [PMID 14722085]; SHARPIN (BioGRID) [PMID 24210817, 26600301]; VHL (IntAct) [PMID 17353931].
ITGAL is in a complex with ITGB2 (IntAct) [PMID 12297042, 14681455, 19693543].